Organism: Mus musculus
Source: MSigDB 2026.2.Mm, Mammalian Phenotype Ontology

Members (33):
1700067K01Rik, 4933434E20Rik, Adamts3, Adcy9, Atg16l1, Auts2, B9d2, Cmip, Crim1, Cyp11a1, Flnb, Flvcr2, Gas2l2, Gm5544, H13, Morc2a, Mybphl, Nsun2, Pdzk1, Pierce1, Prmt7, Prrc2b, Psph, Pth1r, Rala,
Rpgrip1l, Setd5, Sh3pxd2a, Smg9, Trappc9, Trim45, Tulp4, Unk

Gene set: MP_ABNORMAL_CEREBRAL_ARTERY_MORPHOLOGY
any structural anomaly of any of three main pairs of arteries and their branches, which irrigate the cerebrum of the brain
Exact source: MP:0013821
